hip joint
Homo sapiens, Harmonizome dataset TISSUES Text-mining Tissue Protein Expression Evidence Scores

The articulation between the femur and the innominate bone. (BRENDA Tissue and Enzyme Source Ontology, BTO_0001502)

Set type: tissue
Association: protein-tissue associations from automated text-mining of biomedical literature
Measurement: association by text-mining

Genes (149):
AMIGO2, COL2A1, NOTCH1, CRP, PPT1, COMP, A1BG, NCOA1, LRR1, LAX1, SP9, HGD, ARL2BP, RUNX1T1, MRAP, FAM3C, CTXN1, MMP3, CILP2, PLEK2, MARS2, ACAN, SCAND1, TRIM47, ANKLE1,
ALPG, ALPL, ALPP, CCN6, HUNK, GPC2, FBN2, WDFY2, GIPC2, GPANK1, DDB1, TAF15, F8, ASPSCR1, B4GALT3, B4GALT2, HLA-DPB1, ANKRD11, PHIP, FUS, B2M, PHB2, PTH, ZFYVE1, WDR20,
COL9A2, WDHD1, MMP1, MMP13, PHF20, MMP17, TIMP1, TNFRSF11B, MMP15, CCDC34, COL6A1, SSB, PRKAR1A, MINK1, MEFV, HFE, LAMA2, COL6A3, IL1B, HIP1, SEPTIN2, MMP8, HHAT, TNFRSF1B, MMP2,
DFFB, KIF1B, CAPN15, SLN, CNTN3, BMP2, ALDH2, BGLAP, ELSPBP1, TNKS, MYDGF, SOST, EWSR1, RNF112, MAP3K12, PNN, NCS1, MMP16, MMP19, MGAM, MB, MED12, PLXNB1, GIPC1, IBSP,
TAC1, GDF5, SMUG1, LOXL2, SETD2, OMD, EPO, ITGA1, PGRMC1, MMP9, EED, F13A1, DKK1, FKTN, CD68, MMP20, PLG, SRMS, SETD1A, NDUFB9, VCAN, MON1A, ADH4, OR10A4, BSG,
CACNA1B, SERPINC1, ASPN, XPNPEP1, SRCIN1, NTRK1, IGKV1-17, MMP14, CLEC3B, TTN, PER1, VDR, F2, PARK7, CTSK, TIMP4, FBXW7, OPRK1, ADH1B, HSF4, GHRHR, LMX1B, AGAP2, SIX3
